Organism: Mus musculus
Source: ChIP-Atlas target genes
Method: ChIP-seq peaks within 1 kb of the transcription start site, averaged over public experiments; at most 1,000 genes are listed

Genes ranked by mean peak score (1000):
Npas4, Slmap, Asmt, Prkcsh, Odad3, Lemd2, Dynll1, Slx4ip, Mkks, Cacng2, Usp31, Oasl1, Cradd, Kat7, Sfi1, Rc3h2, Rcc1l, Exd1, Chp1, Spink10, Fbxo38, Ttc9b, Cdk5rap2, Txndc15, Parl,
Farsa, H4c3, Ccdc124, Appl2, Ddx56, Tigar, Prkcz, Erich1, Pnpla6, Syt11, Tpgs1, Ube2o, Iqsec3, Tmcc2, Zdhhc6, Vti1a, Sspn, Ctss, H4f16, Celf6, Plpp1, H4c14, H4c11, Ankrd40, Hacd2,
Gpr137, Bad, Slfn14, Mrnip, Cuedc1, Hnrnpa2b1, Cbx3, Dpy19l4, Psmb5, Lgr5, Map1lc3b, Golga7b, Yipf2, Timm29, Scrt1, Mpzl2, Cep55, Nos3, Xkr7, Cbl, Kcne3, Sec23ip, Xpo7, Ugp2, Rpf1,
Exosc2, Slc39a10, Rogdi, Rdm1, Depdc1b, Usp6nl, Cd226, Gfi1b, Rab7, H4c18, Fbxo31, Flad1, Ifi30, Sgta, Mrpl1, Uqcrq, Dgki, Ddx17, Alyref2, Drg2, Glra1, Tor1a, N4bp1, H4c9, Mettl25,
Ccdc59, Milr1, Arid5a, Rps29, Rrm1, Mrpl44, Flywch1, Supt5, Hlcs, Gal3st2b, Syp, H4c4, Arhgef11, Cyb5r4, Xrn2, Ndrg3, Havcr2, Ndel1, Arhgef33, Trip13, Polr3e, Brd9, Sirt6, Get1, Plin3,
Macroh2a2, Ccdc174, Stx16, Pigv, Prkci, Yae1d1, Vstm2l, Rasal1, Dlgap3, Creld2, Alg12, Slc17a5, Vim, Tmem101, Trappc2b, Ube2j2, Dcun1d5, Abhd17b, 1110059E24Rik, Snrnp27, Tmod3, Tjp2, Dhx8, Ndufs2, Crebbp,
Zfp821, Map9, Pnisr, Stat3, Atp6v0a1, Slc39a3, Golga7, Tbc1d17, Akt1s1, Aldh18a1, Tomm40l, Nmi, Apoa2, Mettl3, Celsr3, Zfp672, Nr3c1, Gtf3c6, Knstrn, Tex14, Tpgs2, AW554918, Tatdn3, Nsl1, Recql,
Golt1b, Ldlrad4, Anxa2, Or4e2, Dus1l, Ublcp1, Pick1, Slc26a11, Sgsh, Shld1, Zbtb5, Yy1, Cxxc1, Scamp4, Nlrp1b, Adat3, Arhgap15, Cfap20, Dpf1, Mapk8ip2, Chgb, Szrd1, Psmb2, Eps15, Dmap1,
Exosc4, Ykt6, Rps21, Rgs18, Hdac6, Mtmr9, Khdc4, Plekhg3, Ccdc63, A430005L14Rik, Mrfap1, H3c13, H2bc18, Id3, Rab11fip3, Cep70, Psap, Prg3, Sh3bp5l, Tsen54, Caskin2, Ctdsp1, Map3k3, Cfap54, Limd2,
Clcn5, H4c6, Tti2, Fcgr1, Cenpu, Kdm4d, Cwc15, Zfp524, Fiz1, Prkag2, Poldip3, Nfat5, Rasl11b, Lsg1, Scrn3, Gpcpd1, Cirsr, Rbbp7, Acp2, Abi1, Nme1, Med16, H4c8, Tbk1, Erlec1,
Asb3, Snap25, Myg1, Specc1, Sde2, Polr2a, Lix1, Grcc10, Anks1b, Gp1ba, Glo1, Sting1, H4c12, Manbal, Rps27rt, Rab13, Morf4l1, Mrps18c, Helq, Tph2, Zfp1, Zbtb40, Nrxn2, Tfap4, Fkbp1a,
BC049762, Vcf2, Frrs1, Ech1, S1pr1, Tmem156, Mff, Mkrn2, Ccdc92b, Sowaha, Cisd3, Zfyve16, Mcmbp, Ppip5k2, Gin1, Mysm1, Ctnnb1, Tbcel, Picalm, Zfp560, Mtrnr2l7, H4c17, Epc2, Nup205, Crlf3,
Cnpy3, Wdr24, Mrpl30, Mitd1, Polr1has, Polr1h, Sass6, Dcp1a, Psmd7, Mrpl21, Mphosph8, Ighmbp2, C3ar1, Trp53rkb, Med23, Crtac1, Tespa1, Phf21a, Eapp, Srp19, Card6, Tjp3, Klhl20, Med1, Gpatch8,
Mterf1a, Gpbar1, Smim12, Rom1, Actl6b, Mterf4, Fasl, Vps35l, Cstpp1, Zpr1, Tmem266, Ppm1m, Ccz1, Zfyve27, Napepld, Wiz, Kctd5, Gprin1, Fam149b, Ecsit, Ecd, Prkrip1, Itpr3, Asf1b, Vps25,
Jup, Znhit3, Prpsap2, Maz, Or6k2, Zfp91, Lpxn, Smg8, Nkain3, Ccdc57, Disp2, Ccar2, Eif3g, Nob1, Aldh3b1, Sec22b, Krr1, Nme2, Mrpl39, Clec12a, Gcnt2, 9930111J21Rik2, Pes1, Clk4, Atg10,
Tfr2, Suclg1, Capza2, Rapgef6, Cfap418, Pbx4, Arhgdib, Prr14, Ppid, Tinf2, Smarcc2, Septin7, Nuf2, Lamp1, H4c2, Insig1, Polr2e, Ippk, Cmtm6, Imp4, Vma22, Ubl5, Fbxl12, Elp5, Ctdnep1,
Usf3, Tnfaip1, Ift20, Dhx33, Ddb2, Lpar5, Cd53, Tmem229b, Plekhg2, Senp1, Pfkm, Ugt1a6b, Ssr2, Ppp2r3a, Erdr1x, Ints1, Lrig2, Rtbdn, Zbtb6, Yif1a, Usp30, Knl1, Prepl, Camkmt, Slirp,
Nrp, Celf3, Alkbh1, Cacng3, Polr3b, Iba57, Spire2, Snap47, Jmjd4, Flt3l, Wnk4, Ptk2, Tmem88, Haspin, Cuedc2, BC003965, Lpin2, Fmc1, Gba1, Msi2, Ces2g, Cnot10, Cend1, Aaas, Rars1,
Barhl1, Prpsap1, Prdx1, Rbm34, Fra10ac1, Ctbp1, Smurf1, Slc25a46, Ndufaf1, Tmt1a, Hadh, Slc12a5, Tmco1, Tssk6, Tcp11l2, Ndufa13, Filip1l, Sema4d, Eftud2, Cd2bp2, Dnaaf19, Uqcrh, Rmnd1, Lrrc41, Dcph1,
Ube2f, Nox1, Dffb, Cep104, Selenos, Mcrs1, Dnttip2, Sf3a3, Ubr4, Prelid2, Ints12, Gstcd, Cpox, Gpn3, Fam216a, Ubb, Plekho2, Pafah1b2, Pacs2, Clec4e, Mrpl20, Scg3, Limk2, Usf1, Phb2,
Emg1, Spring1, Rnft2, Ngrn, Il33, Poll, Mbtps2, Dpcd, Psma6, Phb1, Txnl4b, Plppr2, Dhx38, Ark2n, Vps45, Tomt, Lamtor1, Galk2, Cops2, Blvrb, Amz2, Ssbp3, Kansl3, Spag1, 9930111J21Rik1,
Clec10a, Lmbr1l, 4930453N24Rik, Exoc7, Taco1, Mrgpre, Atp6v0e, Znfx1, Mrps31, Dnajc6, Acp5, Trp53rka, Spata45, Psmg3, Arid1a, Pcyox1l, Rab3a, Prrg2, Nosip, Mllt3, Adprs, Zfp668, Zfp646, Sp2, Psmd3,
Zfp706, Fbp2, Rbm28, Tmem242, Sik3, Shfl, Slc68a1, Il1r2, Bptf, Irak1bp1, Utp3, Pcnx2, Map2k6, Ing4, Zfp287, Srebf1, Lamtor3, Snrnp200, Plec, Nyx, Myo5a, 1810024B03Rik, Gstm5, Zc3h10, Lage3,
2310033P09Rik, Stmn3, Sez6l2, Asphd1, Lims1, Srpk2, Rps19bp1, Il6, Samd9l, Chordc1, Dph6, Ssbp2, Ube2b, Grn, Ints10, Dstn, Rrp9, Parp3, Gadd45g, Vcl, Nagpa, Kcnb1, Ap3s2, Clcn4, Atp5mc2,
Timm17a, Vps51, Slfn3, Med17, Apcs, Prpf18, Phf11b, Cd82, Sp110, Mterf1b, Idh1, Cstf1, Aurka, Agbl5, Xpo1, Nek7, Ly96, Vamp1, Fxn, Ap1g1, Exosc5, Bckdha, Zfp26, Egfl7, Ypel3,
Vps13d, Tmem42, Oga, Tbkbp1, Gbp7, Hmgn1, Arl4d, Crisp1, Tmed1, Ripor1, Nlk, Gfm1, Cpne4, Ppox, Ap1ar, Nelfa, Thy1, Pik3cd, Hmbs, Exoc1, Zfp882, Trub2, Tmem65, Oxa1l, Slc36a1,
Zbtb11, Mylk3, Micos10, Gbp3, Trim10, Mynn, Ap1m2, Nrm, Hs3st2, Tmed2, Klhdc8b, Daxx, Ccdc71, Nup54, Hjurp, A730008H23Rik, Lima1, 5730455P16Rik, Rrp15, Gm13290, Gm13289, Gm13288, Gm13285, Elovl5, Trappc9,
Fam8a1, Ttc32, Stab1, Smim14, Psme3, Arhgap25, Zfp384, Sec61b, Rfc3, Dnmt3a, Dapp1, Alg2, Mrps23, Gmfb, Arhgap30, Zfp846, Palb2, Nsfl1c, Dctn5, Eif4a3, Chil5, Washc2, Ubald2, Nvl, Apba1,
Psmf1, Dagla, Ank1, Oprd1, Ugt8a, Srsf10, Ddx20, Gypa, Syndig1l, Shmt1, Psme4, Ndufb5, Mrpl47, Cnot6, Pkig, Ssbp1, Snrpc, Parvb, Hpca, Actr8, Slc33a1, Or10j3b, Gnas, Smarcd1, Dyrk1a,
Akap7, Fubp3, Mapk6, Il1rl1, Ctse, Zfp335, Snrpb2, Smarcd2, Sdhaf3, Sh3glb1, Nutf2, Lyl1, Pde4b, Osbpl5, Ift88, Gabarap, Vamp4, Chmp5, Bag1, Ptcd2, Mrps27, Mettl9, Fbxw8, Ccdc126, Pgap6,
Rab37, Cish, Srrm4, H1f5, Ppp4c, Mrps18a, Mrpl58, Poc5, Stx18, Fryl, Ubl3, Rpl29, Wdr70, Supt4a, Bms1, B9d2, Inpp4a, Dnajc24, Dars2, Madd, Nfia, Dusp3, Zfp72, Srbd1, Rusf1,
Zfp148, Pafah2, Ift57, Zmynd8, Pigc, Hemk1, Cfp, 4930558K02Rik, Tnfaip3, Ccnt1, Rbm25, Taf13, Ppp6r3, Nudt15, Kifc5b, Cwc25, Rybp, Rpa2, Kdm3b, Ap2b1, Spns2, Rptor, Wrap53, Trp53, Son,
Nt5m, Gart, Cfap298, Lrrc59, Sympk, Foxa3, Tbcd, Gdf9, Atp13a3, Fam163b, Commd1, Cmas, Asb6, 6820408C15Rik, Psmb3, Map3k2, Usp3, Dhrs13, Adamts3, Bbs10, Rabgef1, Dffa, B9d1, Tmem184c, Mypop,
Vps37b, Tex22, Spty2d1, Rgs9, Lrp11, Dapk3, Atp5f1e, Mtmr7, Dync2i2, Pak4, Crem, Ppil3, Nif3l1, H3c3, Coa6, Ndufs7, Dohh, B4galt7, Tars2, Pdk1, Emid1, Icam2, Haus1, Atp5f1a, Zfp106,
Ttc5, Dhx30, Trim41, Rnf185, Rac2, Osbpl11, Braf, Slfn9, Yju2, Rps20, Dnaja1, Ugt1a6a, Rttn, Rchy1, Mat2b, Cd200r4, Rsl24d1, Myo1f, Gm5431, Ube2e3, Slc25a23, Pgap2, H3c7, H3c6, H2bc9,
Eya3, Tcf4, Gm13287, Gm13275, Matcap2, Tlr9, Ppp1r11, Smc1a, Ribc1, Psmc3ip, Pigu, Cd200r3, Mrps33, Bod1, Birc6, Snu13, Zfp609, Synj1, Kifap3, Ilf2, Tfpt, Synj2, Scarb1, Prpf31, Mrpl33,
Zfp623, Tent2, Klhl6, Polr3f, Dzank1, Gapdh, Dnajc10, Thoc5, Lrrc47, Slu7, Plag1, Mettl6, Eaf1, Adgre4, Abcc6, A3galt2, Urgcp, Pcx, Letmd1, Fhip1b, Cd300lf, Retreg2, Dennd4b, Cnppd1, Aktip,
Zfp809, Zfp513, Timm10, Polm, Opa1, Ino80b, Dmxl1, Cdc45, Uspl1, Haus6, Bend4, Plekhg5, Cdca7, Rsl1d1, Kdsr, Zfp407, Tomm22, Setdb1, Rph3a, H2bc21, H2ac21, H2ac20, Caml, Snx12, Slc31a2,
Sh3gl1, Rabep2, Yars1, Srsf7, S100pbp, Pex12, Calm3, Tnrc6a, Mical3, Akain1, Lasp1, Tefm, Fut10, Wbp4, Spop, Kdm3a, Kctd12, Elf1, Ppp2cb, Klhdc4, Arrb2, Taf15, Rps7, Polg, C1qbp,
Slc2a9, Rab33b, Pla2g1b, Arl6ip1, Adam19, Zfp14, Twnk, Stil, Slc25a25, Mrpl43, Itpk1, H1f3, Ddx41, Aph1a, Antkmt, Slc38a5, Angel2, Vta1, Top3b, Prmt5, H3c15, H3c14, Clca3a1, Nfkb2, Shoc2

Factor: Rcor2 (REST corepressor 2)
